Organism: Canis lupus familiaris
Source: Gene Ontology annotations
Aspect: biological process
Evidence codes: IBA biological aspect of ancestor; IEA electronic annotation

Genes annotated directly (3):
- APOH (apolipoprotein H): involved in, IEA
- F8 (coagulation factor VIII): involved in, IBA
- GP9 (glycoprotein IX platelet): involved in, IEA

GO term: blood coagulation, intrinsic pathway
A protein activation cascade that initiates blood coagulation, triggered when Factor XII, prekallikrein (PK) and high-molecular-weight kininogen  (HK) assemble on a suitable surface or polymer. This results in the reciprocal activation of factor XII to Factor XIIa by kallikrein, and PK to kallikrein by Factor XIIa. The resulting generation of Factor XIIa activates Factor XI to Factor XIa, which then converts Factor IX to Factor IXa. Factor IXa converts Factor X to Xa. Factor Xa then initiates the common pathway.
Identifier: GO:0007597
Synonyms: initiation of blood coagulation cascade, contact activation system; initiation of blood coagulation cascade, contact pathway
Parent terms: is a protein activation cascade; part of blood coagulation, fibrin clot formation
